# DNA polymerase III complex

Organism: Mus musculus
Source: Gene Ontology annotations
Aspect: cellular component
Evidence codes: IEA electronic annotation; ISO sequence orthology; ISS sequence or structural similarity

The DNA polymerase III holoenzyme is a complex that contains 10 different types of subunits. These subunits are organized into 3 functionally essential sub-assemblies: the pol III core, the beta sliding clamp processivity factor and the clamp-loading complex. The pol III core carries out the polymerase and the 3'-5' exonuclease proofreading activities. The polymerase is tethered to the template via the sliding clamp processivity factor. The clamp-loading complex assembles the beta processivity factor onto the primer template and plays a central role in the organization and communication at the replication fork.

Genes annotated directly (1):
- Crcp (calcitonin gene-related peptide-receptor component protein): part of, ISS; IEA; ISO

Identifier: GO:0009360
Synonyms: DNA polymerase III holoenzyme complex
Parent terms: is a DNA polymerase complex
